Sjogren-Larsson syndrome
Homo sapiens, Alliance of Genome Resources disease annotations

A syndrome that is characterized by ichthyosis, mental retardation, spastic paraparesis, macular dystrophy, and leukoencephalopathy, and has material basis in autosomal recessive inheritance of homozygous or compound heterozygous mutation in the aldehyde dehydrogenase 3 family member A2 (ALDH3A2) gene, which encodes fatty aldehyde dehydrogenase, on chromosome 17p11.

Identifier: DOID:14501
Synonyms: ALDH3A2-RELATED CONDITION; ALDH3A2-RELATED DISORDERS; congenital icthyosis, mental retardation, spasticity syndrome; FALDH deficiency; fatty acid alcohol oxidoreductase deficiency; Fatty Alcohol:NAD+ Oxidoreductase Deficiency
Parent terms: is a autosomal recessive disease; is a ichthyosis; is a syndrome; is a Genetic Skin Diseases; is a lipid storage disease
Evidence codes: IAGP association of genotype and phenotype; IEA electronic annotation

Associated genes (6):
- ACSL3 (acyl-CoA synthetase long chain family member 3): implicated via orthology, IEA based on FAA1 (Sce), FAA4 (Sce)
- ACSL4 (acyl-CoA synthetase long chain family member 4): implicated via orthology, IEA based on FAA1 (Sce), FAA4 (Sce)
- ALDH3A1 (aldehyde dehydrogenase 3 family member A1): implicated via orthology, IEA based on HFD1 (Sce), alh-4 (Cel)
- ALDH3A2 (aldehyde dehydrogenase 3 family member A2): implicated, IAGP | implicated via orthology, IEA based on HFD1 (Sce), alh-4 (Cel)
- ALDH3B1 (aldehyde dehydrogenase 3 family member B1): implicated via orthology, IEA based on HFD1 (Sce), alh-4 (Cel)
- ALDH3B2 (aldehyde dehydrogenase 3 family member B2): implicated via orthology, IEA based on HFD1 (Sce), alh-4 (Cel)
